Organism: Xenopus tropicalis
Source: Gene Ontology annotations
Aspect: biological process
Evidence codes: IBA biological aspect of ancestor

Genes annotated directly (1):
- nipbl (NIPBL, cohesin loading factor): involved in, IBA

GO term: embryonic viscerocranium morphogenesis
The process in which the anatomical structures of the viscerocranium are generated and organized during the embryonic phase. The viscerocranium is the part of the skull comprising the facial bones.
Identifier: GO:0048703
Synonyms: embryonic pharyngeal skeleton morphogenesis
Parent terms: is a embryonic morphogenesis; part of embryonic cranial skeleton morphogenesis
